Organism: Homo sapiens
Source: miEAA, miRWalk GO mature

microRNAs (24):
hsa-let-7a-5p, hsa-let-7d-5p, hsa-miR-1-3p, hsa-miR-140-5p, hsa-miR-155-5p, hsa-miR-196a-5p, hsa-miR-21-5p, hsa-miR-22-3p, hsa-miR-24-3p, hsa-miR-25-3p, hsa-miR-29b-3p, hsa-miR-30a-5p, hsa-miR-30c-5p, hsa-miR-320a-3p, hsa-miR-335-5p, hsa-miR-34a-5p, hsa-miR-365a-3p, hsa-miR-449a, hsa-miR-449b-5p, hsa-miR-615-3p, hsa-miR-671-5p, hsa-miR-9-3p, hsa-miR-9-5p, hsa-miR-92a-3p

microRNA set: GO0070933 histone h4 deacetylation
